Gene set: epithelial cell maturation (GO:0002070)
Species: Danio rerio
Database: FishEnrichr library GO Biological Process GeneRIF Predicted zscore
Set type: genes predicted for the term from their co-expression with genes already linked to it

Genes (100):
- ackr3b (atypical chemokine receptor 3b)
- ajuba (ajuba LIM protein)
- akt2 (AKT serine/threonine kinase 2)
- alcamb (activated leukocyte cell adhesion molecule b)
- arf1 (ARF GTPase 1)
- boc (BOC cell adhesion associated, oncogene regulated)
- cad (carbamoyl-phosphate synthetase 2, aspartate transcarbamylase, and dihydroorotase)
- carm1 (coactivator associated arginine methyltransferase 1)
- cdh2 (cadherin 2, type 1, N-cadherin (neuronal))
- cdk1 (cyclin dependent kinase 1)
- cdkn1ca (cyclin dependent kinase inhibitor 1Ca)
- cdx4 (caudal type homeobox 4)
- cemip2 (cell migration inducing hyaluronidase 2)
- cers2b (ceramide synthase 2b)
- col18a1a (collagen type XVIII alpha 1 chain a)
- col4a5 (collagen type IV alpha 5 chain)
- col4a6 (collagen, type IV, alpha 6)
- crabp2a (cellular retinoic acid binding protein 2, a)
- csad (cysteine sulfinic acid decarboxylase)
- cyp2aa9 (cytochrome P450, family 2, subfamily AA, polypeptide 9)
- dag1 (dystroglycan 1)
- dhfr (dihydrofolate reductase)
- dla (deltaA)
- dlc (deltaC)
- dld (deltaD)
- dlx3b (distal-less homeobox 3b)
- dpy30 (dpy-30 histone methyltransferase complex regulatory subunit)
- dusp6 (dual specificity phosphatase 6)
- efnb2b (ephrin B2b)
- epha4a (eph receptor A4a)
- ephb4b (eph receptor B4b)
- ewsr1a (EWS RNA binding protein 1a)
- fbl (fibrillarin rRNA 2'-O-methyltransferase)
- fbn3 (fibrillin 3)
- fgf3 (fibroblast growth factor 3)
- fgfr1a (fibroblast growth factor receptor 1a)
- fn1a (fibronectin 1a)
- foxc1a (forkhead box C1a)
- frem1b (Fras1 related extracellular matrix 1b)
- fzd2 (frizzled class receptor 2)
- fzd7a (frizzled class receptor 7a)
- gar1 (GAR1 ribonucleoprotein)
- gli1 (GLI family zinc finger 1)
- gli2a (GLI family zinc finger 2a)
- gli2b (GLI family zinc finger 2b)
- gpc4 (glypican 4)
- greb1 (growth regulating estrogen receptor binding 1)
- her8a (hairy-related 8a)
- hes3 (hes family bHLH transcription factor 3)
- hmcn2 (hemicentin 2)
- hoxb1a (homeobox B1a)
- hoxd4a (homeobox D4a)
- igf2bp1 (insulin like growth factor 2 mRNA binding protein 1)
- inppl1a (inositol polyphosphate phosphatase like 1a)
- krt8 (keratin 8)
- lama1 (laminin subunit alpha 1)
- mdka (midkine a)
- meis3 (myeloid ecotropic viral integration site 3)
- meox1 (mesenchyme homeobox 1)
- metap2b (methionyl aminopeptidase 2b)
- mmp15b (matrix metallopeptidase 15b)
- myf5 (myogenic factor 5)
- naca (nascent polypeptide associated complex subunit alpha)
- neurog1 (neurogenin 1)
- nkx2.7 (NK2 transcription factor related 7)
- nog1 (noggin 1)
- notch3 (notch receptor 3)
- nucleolin (nucleolin multifunctional protein)
- olig4 (oligodendrocyte transcription factor 4)
- paics (phosphoribosylaminoimidazole carboxylase, phosphoribosylaminoimidazole succinocarboxamide synthetase)
- pard6gb (par-6 family cell polarity regulator gamma b)
- pes1 (pescadillo ribosomal biogenesis factor 1)
- pitx3 (paired-like homeodomain 3)
- plod1a (procollagen-lysine, 2-oxoglutarate 5-dioxygenase 1a)
- pmm2 (phosphomannomutase 2)
- prpf8 (pre-mRNA processing factor 8)
- prps1a (phosphoribosyl pyrophosphate synthetase 1A)
- rax (retina and anterior neural fold homeobox)
- rpl22 (ribosomal protein L22)
- rpl36 (ribosomal protein L36)
- ryk (receptor like tyrosine kinase)
- sae1 (SUMO1 activating enzyme subunit 1)
- sec13 (SEC13 homolog, nuclear pore and COPII coat complex component)
- sec31a (SEC31 homolog A, COPII coat complex component)
- selenoh (selenoprotein H)
- selenon (selenoprotein N)
- serpinh1b (serpin peptidase inhibitor, clade H (heat shock protein 47), member 1b)
- smad1 (SMAD family member 1)
- smarca4a (SWI/SNF related BAF chromatin remodeling complex subunit ATPase 4a)
- smo (smoothened, frizzled class receptor)
- sulf1 (sulfatase 1)
- tfap2a (transcription factor AP-2 alpha)
- utp25 (UTP25 small subunit processor component)
- vangl2 (VANGL planar cell polarity protein 2)
- wls (Wnt ligand secretion mediator)
- wnt5b (wingless-type MMTV integration site family, member 5b)
- yap1 (Yes1 associated transcriptional regulator)
- ybx1 (Y box binding protein 1)
- zbtb16a (zinc finger and BTB domain containing 16a)
- zeb1b (zinc finger E-box binding homeobox 1b)
